Disease: pontocerebellar hypoplasia type 1E
Species: Homo sapiens
Database: Alliance of Genome Resources disease annotations
Description: A pontocerebellar hypoplasia type 1 characterized by onset shortly after birth of severe hypotonia and respiratory insufficiency with most patients dying within weeks of birth that has material basis in homozygous or compound heterozygous mutation in the SLC25A46 gene on chromosome 5q22.1.
Identifier: DOID:0112330
Synonyms: PCH1E
Parent terms: is a autosomal recessive disease; is a pontocerebellar hypoplasia type 1
Evidence codes: IAGP association of genotype and phenotype

Associated genes (1):
- SLC25A46 (solute carrier family 25 member 46): implicated, IAGP
